Organism: Homo sapiens
Source: Enrichr library huMAP
Set type: proteins that physically interact with the named protein or belong to its complex
Resource: http://proteincomplexes.org/

Genes (19):
AMPH, CALB2, CAMK2A, CAMK2B, CDH13, DCLK1, DPYSL2, DPYSL3, GNAO1, GRIA2, HPCA, L1CAM, MAPT, NCALD, SNAP91, SNCB, STX1B, SYN1, VSNL1

Gene list: GNG2
